thiamine diphosphokinase activity
Candidozyma auris, Gene Ontology annotations

Catalysis of the reaction: ATP + thiamine = AMP + thiamine diphosphate.

Identifier: GO:0004788
Synonyms: thiamin diphosphokinase activity; thiamin pyrophosphokinase activity; thiamine pyrophosphokinase activity
Parent terms: is a diphosphotransferase activity
Aspect: molecular function
Evidence codes: IEA electronic annotation

Genes annotated directly (1):
- CJI97_000669: enables, IEA
